# intellectual disability (part 3 of 3)

Organism: Homo sapiens
Source: Rat Genome Database disease ontology annotations
Further genes annotated only to more specific terms: 556
Evidence codes: EXP inferred from experiment; IAGP association of genotype and phenotype; IDA direct assay; ISO sequence orthology; ISS sequence or structural similarity

A specific developmental disorder that involves significant limitations both in mental functioning and in adaptive behavior such as communicating, taking care of him or herself, and social skills.

Genes annotated directly, continued:
- PIK3R2: IAGP from ClinVar PMID:16357568; IAGP from ClinVar PMID:25741868; IAGP from ClinVar PMID:28492532
- PITX2: IAGP from ClinVar PMID:28492532
- PKP2: IAGP from ClinVar PMID:15489853
- PLAG1 (PLAG1 zinc finger): IAGP from ClinVar PMID:25741868
- PLCB1: IAGP from ClinVar PMID:25741868
- PMM2: EXP from CTD PMID:21937992; IAGP from ClinVar PMID:10801058; IAGP from ClinVar PMID:15844218
- PNKD: IAGP from ClinVar PMID:28492532
- PNKP: IAGP from ClinVar; IAGP from ClinVar PMID:20118933
- PNPLA6: IAGP from ClinVar PMID:25741868
- PNPLA8: IAGP from ClinVar PMID:25741868
- POC5: IAGP from ClinVar PMID:25642776
- POGZ: IAGP from ClinVar; IAGP from ClinVar PMID:25741868
- POLD1: IAGP from ClinVar PMID:25741868
- POLE: IAGP from ClinVar PMID:28492532
- POLG: IAGP from ClinVar PMID:11431686; IAGP from ClinVar PMID:11555352; IAGP from ClinVar PMID:12210792; 4 more
- POLGARF: IAGP from ClinVar PMID:15181170; IAGP from ClinVar PMID:18414213
- POLR2A: IAGP from ClinVar PMID:25741868
- POLR2F: IAGP from ClinVar PMID:25741868
- POLR3A: IAGP from ClinVar PMID:25741868; IAGP from ClinVar PMID:29389947
- POLR3B: EXP from CTD PMID:21937992; IAGP from ClinVar; IAGP from ClinVar PMID:25741868
- POMC: IAGP from ClinVar PMID:28492532
- POMT1: IAGP from ClinVar PMID:17878207; IAGP from ClinVar PMID:23894383; IAGP from ClinVar PMID:25741868
- POU3F3: IAGP from ClinVar PMID:25741868; IAGP from ClinVar PMID:31303265
- PPFIA3: IAGP from ClinVar; IAGP from ClinVar PMID:25741868
- PPFIBP1: IAGP from ClinVar PMID:25741868
- PPM1D: IAGP from ClinVar PMID:25741868
- PPP1CB: IAGP from ClinVar; IAGP from ClinVar PMID:25741868
- PPP1R10: IAGP from ClinVar PMID:25741868
- PPP2R1A: IAGP from ClinVar PMID:25741868; IAGP from ClinVar PMID:28492532
- PPP2R5C: IAGP from ClinVar PMID:25741868
- PPP2R5D: IAGP from ClinVar PMID:25533962; IAGP from ClinVar PMID:25741868
- PQBP1: IAGP from ClinVar; IAGP from ClinVar PMID:21267006; IAGP from ClinVar PMID:25167861; 1 more
- PRDM16 (PR/SET domain 16): IAGP from ClinVar PMID:28492532
- PRICKLE1: IAGP from ClinVar PMID:21901791
- PRICKLE2: IAGP from ClinVar PMID:25741868
- PRKACA: IAGP from ClinVar PMID:25741868
- PRKAR1A: IAGP from ClinVar PMID:21651393
- PRKCG: EXP from CTD PMID:21937992
- PRKCZ: IAGP from ClinVar PMID:25741868
- PRKRA (protein activator of interferon induced protein kinase EIF2AK2): EXP from CTD PMID:21937992
- PRMT7: IAGP from ClinVar PMID:25741868
- PROKR2: IAGP from ClinVar PMID:20022991
- PRRT2: EXP from CTD PMID:21937992
- PRSS12: IAGP from ClinVar; IAGP PMID:12459588; IAGP from ClinVar PMID:25741868
- PSMD12: IAGP from ClinVar PMID:25741868
- PSPH: IAGP from ClinVar PMID:14673469
- PTCH1: IAGP from ClinVar PMID:25637381
- PTCHD1: EXP from CTD PMID:20844286; IAGP from ClinVar PMID:25741868
- PTEN: EXP from CTD PMID:11496368; IAGP from ClinVar; IAGP from ClinVar PMID:10076877; 6 more
- PTPN11: IAGP from ClinVar PMID:11992261; IAGP from ClinVar PMID:25741868
- PTRHD1: IAGP from ClinVar PMID:25741868
- PUF60: IAGP from ClinVar; IAGP from ClinVar PMID:18059478; IAGP from ClinVar PMID:25741868
- PUM1: IAGP from ClinVar PMID:25741868
- PURA (purine rich element binding protein A): IAGP from ClinVar; IAGP from ClinVar PMID:24033266; IAGP from ClinVar PMID:25439098; 2 more
- PUS7: IAGP from ClinVar PMID:25741868
- PYCR1: IAGP from ClinVar PMID:19576563
- QARS1: IAGP from ClinVar; IAGP from ClinVar PMID:28492532
- QRICH1: IAGP from ClinVar PMID:25741868
- RAB11A: IAGP from ClinVar PMID:25741868
- RAB39B: EXP from CTD PMID:21076407
- RAB5C: IAGP from ClinVar PMID:25741868
- RABL6: EXP from CTD PMID:21937992
- RAC1: IAGP from ClinVar PMID:25741868
- RAC3: IAGP from ClinVar PMID:25741868
- RAD21: IAGP from ClinVar; IAGP from ClinVar PMID:25741868
- RAF1: IAGP from ClinVar PMID:28492532
- RAI1: EXP from CTD PMID:19752160; IAGP from ClinVar; IAGP from ClinVar PMID:25167861; 1 more
- RALGDS: EXP from CTD PMID:21937992
- RANBP2: IAGP from ClinVar; IAGP from ClinVar PMID:25741868
- RARS2: IAGP from ClinVar PMID:25741868
- RBFOX1: IAGP from ClinVar PMID:15148587; IAGP from ClinVar PMID:25741868
- RBM10: IAGP from ClinVar PMID:25741868
- RELN: IAGP from ClinVar PMID:25741868; IAGP from ClinVar PMID:28492532
- RERE: IAGP from ClinVar; IAGP from ClinVar PMID:25741868
- RFX3: IAGP from ClinVar PMID:25741868
- RGS7: EXP from CTD PMID:21937992
- RHEB: IAGP from ClinVar PMID:25741868
- RHOBTB2: IAGP from ClinVar PMID:25741868
- RLIM: IAGP from ClinVar PMID:25741868
- RNASEH2A: IAGP from ClinVar PMID:21454563
- RNASEH2B: IAGP from ClinVar PMID:16845400
- RNU5B-1: IAGP from ClinVar PMID:25741868
- RNU6ATAC: IAGP from ClinVar PMID:25741868; IAGP from ClinVar PMID:38484052
- ROBO1: IAGP from ClinVar PMID:25741868
- ROGDI: IAGP from ClinVar PMID:16411202; IAGP from ClinVar PMID:22424600
- RPGRIP1L: IAGP PMID:17558409
- RPS6KA3: IAGP from ClinVar; IAGP from ClinVar PMID:10094187; IAGP PMID:10319851; 3 more
- RREB1: IAGP from ClinVar PMID:25741868
- RTN4IP1: IAGP from ClinVar PMID:28492532
- RTTN: IAGP from ClinVar; IAGP from ClinVar PMID:25741868; IAGP from ClinVar PMID:28492532
- RUNX1T1: IAGP from ClinVar PMID:25741868
- RUSC2 (RUN and SH3 domain containing 2): IAGP from ClinVar PMID:25741868
- RYR1: IAGP from ClinVar PMID:25658027; IAGP from ClinVar PMID:25741868; IAGP from ClinVar PMID:28492532
- RYR2: IAGP from ClinVar PMID:25741868
- RYR3: IAGP from ClinVar PMID:10664581
- SACS: IAGP from ClinVar PMID:25741868
- SAMD9: IAGP from ClinVar PMID:28492532
- SAMD9L: IAGP from ClinVar PMID:25741868
- SARS1: IAGP PMID:28236339
- SART3: IAGP from ClinVar PMID:37296101
- SATB2: IAGP from ClinVar; IAGP from ClinVar PMID:17377962; IAGP from ClinVar PMID:23788249; 3 more
- SBDS (SBDS ribosome maturation factor): IAGP from ClinVar PMID:12496757
- SC5D: EXP from CTD PMID:12189593
- SCAF4: IAGP from ClinVar; IAGP from ClinVar PMID:25741868
- SCAPER: EXP from CTD PMID:21937992; IAGP from ClinVar; IAGP from ClinVar PMID:25741868
- SCARB2: IAGP from ClinVar PMID:25741868
- SCN1A: EXP from CTD PMID:28191889; IAGP from ClinVar; IAGP from ClinVar PMID:11254445; 6 more
- SCN2A (sodium voltage-gated channel alpha subunit 2): IAGP from ClinVar; IAGP from ClinVar PMID:18414213; IAGP from ClinVar PMID:22495306; 4 more
- SCN3A: IAGP from ClinVar PMID:28492532
- SCN5A: IAGP from ClinVar PMID:19694019; IAGP from ClinVar PMID:25741868
- SCN8A: EXP from CTD PMID:16236810; IAGP from ClinVar; IAGP from ClinVar PMID:23708187; 1 more
- SDHA: IAGP from ClinVar PMID:20484225; IAGP from ClinVar PMID:25741868
- SDHC: IAGP from ClinVar PMID:11062460
- SEMA3E: IAGP from ClinVar PMID:25741868
- SEMA6B: IAGP from ClinVar; IAGP from ClinVar PMID:25741868
- SET: IAGP from ClinVar; IAGP from ClinVar PMID:11231286; IAGP from ClinVar PMID:25741868
- SETBP1: EXP from CTD PMID:20436468; IAGP from ClinVar PMID:20436468; IAGP from ClinVar PMID:25741868; 1 more
- SETD1A: IAGP from ClinVar PMID:25741868
- SETD1B: IAGP from ClinVar PMID:25741868
- SETD2: IAGP from ClinVar; IAGP from ClinVar PMID:25741868; IAGP from ClinVar PMID:28492532
- SETD5: IAGP from ClinVar; IAGP from ClinVar PMID:16757948; IAGP from ClinVar PMID:24680889; 2 more
- SF3B1: IAGP from ClinVar PMID:25741868
- SGIP1: IAGP from ClinVar PMID:25741868
- SGSH: IAGP from ClinVar PMID:21204211; IAGP from ClinVar PMID:25741868
- SH3BP2: IAGP from ClinVar PMID:28492532
- SHANK1: IAGP from ClinVar; IAGP from ClinVar PMID:25741868; IAGP from ClinVar PMID:28492532
- SHANK2: EXP from CTD PMID:20473310; IAGP from ClinVar; IAGP from ClinVar PMID:20473310; 1 more
- SHANK3: EXP from CTD PMID:16284256; IAGP from ClinVar; IAGP from ClinVar PMID:25167861; 3 more
- SHOC2: IAGP from ClinVar PMID:25741868
- SHROOM4: IAGP from ClinVar PMID:25741868
- SIM1: IAGP from ClinVar PMID:25741868
- SIN3A: EXP from CTD PMID:27399968; IAGP from ClinVar; IAGP from ClinVar PMID:25741868; 1 more
- SKI: IAGP from ClinVar PMID:25741868; IAGP from ClinVar PMID:28492532
- SLC12A2: IAGP from ClinVar PMID:25741868
- SLC13A5: IAGP from ClinVar PMID:25741868
- SLC16A2: IAGP PMID:15980113; IAGP from ClinVar PMID:20083155; IAGP from ClinVar PMID:25167861; 1 more
- SLC17A5: IAGP from ClinVar PMID:24767253
- SLC18A2: IAGP from ClinVar PMID:25741868
- SLC20A2: IAGP from ClinVar PMID:25741868
- SLC22A5: IAGP from ClinVar PMID:23430869
- SLC25A12: IAGP from ClinVar PMID:17576681
- SLC25A46: IAGP from ClinVar PMID:25741868
- SLC26A3: IAGP from ClinVar PMID:16199547; IAGP from ClinVar PMID:25741868
- SLC2A1: EXP from CTD PMID:21937992; IAGP from ClinVar; IAGP from ClinVar PMID:10980529; 7 more
- SLC31A1: EXP from CTD PMID:21937992
- SLC32A1: IAGP from ClinVar PMID:25741868
- SLC35D1: IAGP from ClinVar PMID:25741868
- SLC35F1: IAGP from ClinVar PMID:24824130
- SLC39A14: IAGP from ClinVar PMID:25741868
- SLC45A2: IAGP from ClinVar PMID:14961451; IAGP from ClinVar PMID:24096233
- SLC4A10: EXP from CTD PMID:18413482
- SLC6A1: IAGP from ClinVar; IAGP from ClinVar PMID:25741868; IAGP from ClinVar PMID:28492532
- SLC6A20: IAGP from ClinVar; IAGP from ClinVar PMID:25741868
- SLC6A8: IAGP from ClinVar PMID:15154114; IAGP from ClinVar PMID:16199547; IAGP from ClinVar PMID:16738945; 3 more | susceptibility, IAGP PMID:11898126
- SLC9A6: IAGP from ClinVar PMID:25741868
- SMAD3: IAGP from ClinVar PMID:25741868
- SMAD4: IAGP from ClinVar PMID:11977156
- SMARCA2: IAGP from ClinVar; IAGP from ClinVar PMID:22366787; IAGP from ClinVar PMID:25169058; 2 more
- SMARCA4: IAGP from ClinVar; IAGP from ClinVar PMID:22426308; IAGP from ClinVar PMID:25741868; 1 more
- SMARCA5: IAGP from ClinVar; IAGP from ClinVar PMID:25741868
- SMARCAL1: IAGP from ClinVar PMID:11799392
- SMARCB1: IAGP from ClinVar PMID:23906836; IAGP from ClinVar PMID:25741868
- SMARCC2: IAGP from ClinVar; IAGP from ClinVar PMID:25741868
- SMARCE1: IAGP from ClinVar PMID:25741868; IAGP from ClinVar PMID:28492532
- SMC1A (structural maintenance of chromosomes 1A): IAGP from ClinVar; IAGP from ClinVar PMID:17273969; IAGP from ClinVar PMID:20635401; 1 more
- SMC3: IAGP from ClinVar; IAGP PMID:25655089; IAGP from ClinVar PMID:25741868
- SMN1: IAGP from ClinVar PMID:25741868
- SMPD1: IAGP from ClinVar PMID:15877209; IAGP from ClinVar PMID:28492532
- SMPD4: IAGP from ClinVar PMID:25741868
- SNAP25: IAGP from ClinVar; IAGP from ClinVar PMID:25741868
- SNCB: IAGP from ClinVar PMID:15365127
- SNW1: IAGP from ClinVar PMID:25741868
- SNX14: EXP from CTD PMID:25848753; IAGP from ClinVar PMID:25439728
- SON: IAGP from ClinVar; IAGP from ClinVar PMID:25741868
- SOS1: IAGP from ClinVar; IAGP from ClinVar PMID:17143282; IAGP from ClinVar PMID:17143285; 1 more
- SOX11: IAGP from ClinVar; IAGP from ClinVar PMID:25741868
- SOX4: IAGP from ClinVar; IAGP from ClinVar PMID:30661772
- SOX5: IAGP from ClinVar; IAGP from ClinVar PMID:25741868
- SOX6: IAGP from ClinVar PMID:25741868
- SP9: IAGP from ClinVar; IAGP from ClinVar PMID:25741868
- SPEN: IAGP from ClinVar PMID:25741868
- SPG11: IAGP from ClinVar PMID:18067136; IAGP from ClinVar PMID:19105190; IAGP from ClinVar PMID:19194956; 1 more
- SPG7: IAGP from ClinVar PMID:16534102; IAGP from ClinVar PMID:25741868
- SPOP: IAGP from ClinVar PMID:25741868
- SPR: IAGP from ClinVar PMID:25741868
- SPRED1 (sprouty related EVH1 domain containing 1): IAGP from ClinVar PMID:19920235
- SPTAN1: IAGP from ClinVar; IAGP from ClinVar PMID:25741868; IAGP from ClinVar PMID:28492532
- SPTBN1: IAGP from ClinVar PMID:25741868
- SPTBN2: IAGP from ClinVar PMID:25741868
- SQSTM1: IAGP from ClinVar PMID:25741868
- SRCAP: IAGP from ClinVar; IAGP from ClinVar PMID:25741868; IAGP from ClinVar PMID:32581362
- SRD5A3: EXP from CTD PMID:21937992; IAGP from ClinVar PMID:21937992
- SRGAP3: EXP from CTD PMID:21082655; IAGP from ClinVar PMID:25741868
- SRRT: IAGP from ClinVar PMID:25741868
- SRSF1: IAGP from ClinVar PMID:25741868
- ST3GAL3: IAGP from ClinVar PMID:25741868
- ST3GAL5: IAGP from ClinVar PMID:18414213; IAGP from ClinVar PMID:25741868
- STAG1: EXP from CTD PMID:28191889; IAGP from ClinVar; IAGP from ClinVar PMID:25741868
- STAG2: IAGP from ClinVar; IAGP from ClinVar PMID:25741868
- STARD9: IAGP from ClinVar PMID:25741868
- STIL (STIL centriolar assembly protein): IAGP from ClinVar PMID:25741868
- STRA6: EXP from CTD PMID:17273977
- STRADA (STE20 related adaptor alpha): IAGP from ClinVar PMID:25741868
- STX1A: IAGP from ClinVar PMID:25741868
- STX7: IAGP from ClinVar PMID:26395554
- STXBP1 (syntaxin binding protein 1): IAGP from ClinVar; IAGP from ClinVar PMID:21770924; IAGP from ClinVar PMID:23708187; 2 more
- SURF1: EXP from CTD PMID:21937992; IAGP from ClinVar PMID:10443880
- SVBP: IAGP from ClinVar PMID:25741868
- SYN1: IAGP from ClinVar PMID:25741868
- SYNE1 (spectrin repeat containing nuclear envelope protein 1): IAGP from ClinVar; IAGP from ClinVar PMID:23352163; IAGP from ClinVar PMID:25741868
- SYNGAP1: EXP from CTD PMID:21076407; IAGP from ClinVar PMID:25741868
- SYPL1: IAGP from ClinVar PMID:25741868
- SYT1: IAGP from ClinVar PMID:15456828; IAGP from ClinVar PMID:25712080; IAGP from ClinVar PMID:25741868
- SYVN1: IAGP from ClinVar PMID:25741868
- SZT2: IAGP from ClinVar PMID:23932106; IAGP from ClinVar PMID:25741868
- TAF1: IAGP from ClinVar; IAGP from ClinVar PMID:25741868
- TAF2: EXP from CTD PMID:21937992
- TANC2: IAGP from ClinVar; IAGP from ClinVar PMID:23033978
- TANGO2 (transport and golgi organization 2 homolog): IAGP from ClinVar; IAGP from ClinVar PMID:25741868; IAGP from ClinVar PMID:26805781
- TAOK1: IAGP from ClinVar; IAGP from ClinVar PMID:25741868
- TARS2: IAGP from ClinVar PMID:25741868
- TBC1D24: IAGP from ClinVar PMID:23526554; IAGP from ClinVar PMID:24291220; IAGP from ClinVar PMID:25741868
- TBCD: EXP from CTD PMID:27666370; IAGP from ClinVar; IAGP from ClinVar PMID:25741868
- TBCK: IAGP from ClinVar PMID:16199547; IAGP from ClinVar PMID:25741868; IAGP from ClinVar PMID:28492532
- TBL1XR1: IAGP from ClinVar; IAGP from ClinVar PMID:25741868; IAGP from ClinVar PMID:28492532
- TBR1 (T-box brain transcription factor 1): IAGP from ClinVar; IAGP from ClinVar PMID:25741868
- TCF20: IAGP from ClinVar; IAGP from ClinVar PMID:25741868
- TCF4: IAGP from ClinVar; IAGP from ClinVar PMID:18728071; IAGP from ClinVar PMID:24126932; 1 more
- TCF7L2 (transcription factor 7 like 2): IAGP from ClinVar; IAGP from ClinVar PMID:25741868
- TECPR2 (tectonin beta-propeller repeat containing 2): IAGP from ClinVar; IAGP from ClinVar PMID:25741868
- TERT (telomerase reverse transcriptase): IAGP from ClinVar PMID:21483807
- TET3: IAGP from ClinVar PMID:25741868; IAGP from ClinVar PMID:31928709
- TFE3: IAGP from ClinVar PMID:25741868
- TG: IAGP from ClinVar PMID:10403171
- TGFB3: IAGP from ClinVar PMID:25741868
- TGFBI: IAGP from ClinVar PMID:11923233
- TGFBR2: IAGP from ClinVar PMID:18781618; IAGP from ClinVar PMID:25741868
- TH: EXP from CTD PMID:21937992; IAGP from ClinVar; IAGP from ClinVar PMID:25741868; 1 more
- THOC2: IAGP from ClinVar; IAGP from ClinVar PMID:25741868
- THOC6: IAGP from ClinVar PMID:18414213; IAGP from ClinVar PMID:25741868
- TLK2: IAGP from ClinVar; IAGP from ClinVar PMID:25741868
- TLN1: IAGP from ClinVar PMID:25741868
- TMCO1: EXP from CTD PMID:20018682; IAGP from ClinVar PMID:25741868
- TMEM132D: IAGP from ClinVar PMID:25741868
- TMEM135: EXP from CTD PMID:21937992
- TMEM147: IAGP from ClinVar PMID:25741868
- TMEM184B (transmembrane protein 184B): IAGP from ClinVar PMID:25741868
- TMEM231: IAGP from ClinVar PMID:25741868
- TMEM67: IAGP from ClinVar PMID:18414213; IAGP from ClinVar PMID:19466712; IAGP from ClinVar PMID:19508969; 1 more
- TMEM70: IAGP from ClinVar PMID:18953340
- TMLHE: IAGP from ClinVar PMID:25741868
- TNK2: IAGP from ClinVar PMID:28492532
- TNNI2: IAGP from ClinVar PMID:25741868
- TOGARAM1: IAGP from ClinVar PMID:32453716
- TOMM70: IAGP from ClinVar PMID:25741868
- TOP2B: IAGP from ClinVar PMID:25741868
- TOR1A: IAGP from ClinVar PMID:25741868
- TP63: IAGP from ClinVar PMID:10535733
- TPP1: IAGP from ClinVar PMID:10330339; IAGP from ClinVar PMID:25741868
- TRAF7: IAGP from ClinVar; IAGP from ClinVar PMID:25741868
- TRAPPC11: IAGP from ClinVar PMID:25741868; IAGP from ClinVar PMID:28492532
- TRAPPC4: IAGP from ClinVar PMID:25741868
- TRAPPC9: IAGP from ClinVar; IAGP from ClinVar PMID:18414213; IAGP from ClinVar PMID:2000476; 3 more
- TRG-GCC2-6 (tRNA-Gly (anticodon GCC) 2-6): IAGP from ClinVar PMID:25741868
- TRIO: IAGP from ClinVar; IAGP from ClinVar PMID:25741868; IAGP from ClinVar PMID:31690835
- TRIP12: IAGP from ClinVar; IAGP from ClinVar PMID:25741868
- TRMT1: EXP from CTD PMID:21937992; IAGP from ClinVar PMID:21937992; IAGP from ClinVar PMID:25741868
- TRPC5: IAGP from ClinVar PMID:25741868
- TRPM1: IAGP from ClinVar PMID:25741868
- TRPM3: IAGP from ClinVar PMID:25741868
- TRRAP: IAGP from ClinVar; IAGP from ClinVar PMID:25741868; IAGP from ClinVar PMID:28492532
- TSC1: IAGP from ClinVar PMID:25741868; IAGP PMID:26408672
- TSC2: IAGP from ClinVar; IAGP from ClinVar PMID:10205261; IAGP from ClinVar PMID:18792920; 4 more
- TSEN2: EXP from CTD PMID:18711368
- TSEN34: EXP from CTD PMID:18711368
- TSEN54: EXP from CTD PMID:18711368
- TSPAN7 (tetraspanin 7): IAGP from ClinVar PMID:25741868
- TSPOAP1 (TSPO associated protein 1): IAGP from ClinVar PMID:25741868
- TTBK1: IAGP from ClinVar PMID:25741868
- TTC19: IAGP from ClinVar PMID:25741868
- TTC8: IAGP from ClinVar PMID:16308660
- TTI1: IAGP from ClinVar PMID:25741868
- TTI2: EXP from CTD PMID:21937992; IAGP from ClinVar; IAGP from ClinVar PMID:31290144
- TUBA1A: IAGP from ClinVar; IAGP from ClinVar PMID:23361065; IAGP from ClinVar PMID:25741868
- TUBB: IAGP from ClinVar PMID:25741868
- TUBB3: IAGP from ClinVar PMID:18414213; IAGP from ClinVar PMID:25741868
- TUBB4A: IAGP from ClinVar; IAGP from ClinVar PMID:18851904; IAGP from ClinVar PMID:24526230; 1 more
- TUBG1: IAGP from ClinVar PMID:25741868
- TUSC3: IAGP from ClinVar; IAGP from ClinVar PMID:25741868; IAGP from ClinVar PMID:28492532
- UBA7: IAGP from ClinVar PMID:25741868
- UBE3B: IAGP from ClinVar; IAGP from ClinVar PMID:23687348
- UBE4A: IAGP from ClinVar PMID:25741868
- UBR5: IAGP from ClinVar PMID:23029623; IAGP from ClinVar PMID:25741868
- UBR7: EXP from CTD PMID:21937992; IAGP from ClinVar
- UGP2: IAGP from ClinVar PMID:25741868
- UIMC1: IAGP from ClinVar PMID:25741868
- UNC80: IAGP from ClinVar; IAGP from ClinVar PMID:26708751; IAGP from ClinVar PMID:28492532
- UPF1: IAGP from ClinVar PMID:25741868
- UPF3B: IAGP from ClinVar PMID:25741868
- UROC1: EXP from CTD PMID:19304569
- USP48: IAGP from ClinVar PMID:25741868
- USP7: IAGP from ClinVar; IAGP from ClinVar PMID:25741868
- USP9X: IAGP from ClinVar; IAGP from ClinVar PMID:24607389; IAGP from ClinVar PMID:25741868; 1 more
- VARS1: IAGP from ClinVar PMID:25741868
- VARS2: IAGP from ClinVar PMID:25741868
- VCP: IAGP from ClinVar PMID:21387114; IAGP from ClinVar PMID:25741868
- VDR: IAGP from ClinVar PMID:25741868
- VIP: EXP from CTD PMID:11357950
- VLDLR: IAGP from ClinVar; IAGP from ClinVar PMID:18414213; IAGP from ClinVar PMID:25741868
- VPS13B: IAGP from ClinVar; IAGP from ClinVar PMID:12730828; IAGP from ClinVar PMID:15141358; 2 more
- VPS4A: IAGP from ClinVar PMID:25741868
- VRK1: EXP from CTD PMID:21937992
- VWF: IAGP from ClinVar PMID:12649144
- WAC: IAGP from ClinVar; IAGP from ClinVar PMID:25741868
- WASHC4: IAGP from ClinVar PMID:25741868
- WDFY3: IAGP from ClinVar; IAGP from ClinVar PMID:25741868
- WDR19: IAGP from ClinVar PMID:23683095
- WDR26: IAGP from ClinVar; IAGP from ClinVar PMID:25741868
- WDR37: IAGP from ClinVar PMID:25741868
- WDR45: IAGP from ClinVar; IAGP from ClinVar PMID:23176820; IAGP from ClinVar PMID:23687123; 2 more
- WDR45B: EXP from CTD PMID:21937992
- WDR62: EXP from CTD PMID:21937992; IAGP from ClinVar; IAGP from ClinVar PMID:17576681; 2 more
- WDR81: IAGP from ClinVar; IAGP from ClinVar PMID:21885617
- WFS1: IAGP from ClinVar PMID:12955714; IAGP from ClinVar PMID:19042979; IAGP from ClinVar PMID:25741868; 1 more
- WNK3: IAGP from ClinVar PMID:25741868
- WWOX: IAGP from ClinVar PMID:25741868; IAGP from ClinVar PMID:28492532
- XPO1: IAGP from ClinVar PMID:25741868
- YARS1: IAGP from ClinVar PMID:25741868
- YWHAE: IAGP from ClinVar PMID:25741868
- YWHAG: IAGP from ClinVar PMID:25741868
- YY1: EXP from CTD PMID:21076407; IAGP from ClinVar PMID:25741868
- YY1AP1: IAGP from ClinVar PMID:25741868
- ZBTB18: IAGP from ClinVar; IAGP from ClinVar PMID:25741868
- ZBTB20: IAGP from ClinVar; IAGP from ClinVar PMID:25017102; IAGP from ClinVar PMID:25741868
- ZBTB40: EXP from CTD PMID:21937992
- ZC4H2: IAGP from ClinVar PMID:25741868; IAGP from ClinVar PMID:28492532
- ZCCHC8 (zinc finger CCHC-type containing 8): EXP from CTD PMID:21937992
- ZDHHC9: IAGP from ClinVar; IAGP from ClinVar PMID:17436253; IAGP from ClinVar PMID:25741868
- ZEB2: IAGP from ClinVar; IAGP from ClinVar PMID:15121779; IAGP from ClinVar PMID:16053902; 2 more
- ZFR (zinc finger RNA binding protein): IAGP from ClinVar PMID:25741868
- ZIC2: IAGP from ClinVar PMID:11285244
- ZKSCAN1: IAGP from ClinVar PMID:25741868
- ZMIZ1: IAGP from ClinVar; IAGP from ClinVar PMID:25741868
- ZMYM2: EXP from CTD PMID:28191889; IAGP from ClinVar PMID:25741868
- ZMYM3: IAGP from ClinVar PMID:25741868
- ZMYND11: IAGP from ClinVar; IAGP from ClinVar PMID:25217958; IAGP from ClinVar PMID:25741868
- ZMYND8 (zinc finger MYND-type containing 8): IAGP from ClinVar PMID:25741868
- ZNF142: IAGP from ClinVar PMID:25741868; IAGP from ClinVar PMID:31036918
- ZNF292: IAGP from ClinVar PMID:25741868
- ZNF335: IAGP from ClinVar PMID:25741868
- ZNF462: IAGP from ClinVar PMID:25741868
- ZNF469: IAGP from ClinVar; IAGP from ClinVar PMID:25741868
- ZNF526: EXP from CTD PMID:21937992; IAGP from ClinVar PMID:25741868
- ZNF711: IAGP from ClinVar; IAGP from ClinVar PMID:25741868
- ZSWIM6: IAGP from ClinVar PMID:25741868

Genes annotated directly: IAGP from ClinVar (175):
CNNM2, SLITRK3, NDUFB11, PRKD1, GYS2, ZDHHC16, PRR12, ARHGAP31, WASHC5, LYSET, NXF1, ATPAF2, SLC6A19, NAGA, SLC35A2, MYBPC1, AKAP6, TNFRSF11A, MID1, BOD1, SLC12A6, PCSK7, SATB1, PTPN4, MCOLN1,
DNHD1, GARNL3, BFSP2, GCH1, GAB1, RP1L1, SLC2A4, TAF9B, ERBB4, LAMC1, SRGAP2, DNAJC5, SEMA5A, IQGAP1, CHRNB1, CARNMT1, DNAJC28, UNC13A, DOCK3, BRD4, KIF5C, TNRC6C, FXR1, GIGYF1, SYNCRIP,
SORBS1, PC, DSCAML1, SYNJ2, HMGB1, KIF16B, BDP1, CDK16, LOC130058363, PORCN, MAP2, SF3B4, DDX54, TANC1, CAT, GGCX, MAFB, PDZD4, SLC45A1, TRIM48, CTNND2, MED16, TREX2, ULK4, RAB3GAP1,
PAX5, UBE2A, EPRS1, GABRA2, RUBCN, CASP4, FGF11, RPL10, AGPAT3, GPD1, MLYCD, MACF1, ICE2, LEMD3, FHIP2A, TMEM63B, SNX25, DOHH, CEP41, MYOCD, ADCY2, NCOR1, LRBA, GRM1, CLIP1,
CAPN1, SMS, OR5AN1, CSDE1, SLC1A4, DRD2, ADGRV1, RPH3A, MTSS2, KCNN2, POLD4, PDIA3, EIF2S3, SSH3, SCYL1, TCF12, PGK1, GAL, GNAI1, TCOF1, BTBD9, PHKA1, GK, HSPD1, PCNX2,
DDX10, TAF1C, FYRD1, TPR, DNM1, EEF2, DIP2B, EIF5A, CWF19L1, SLITRK2, EIF4A2, KCNA1, KCND2, PLEC, NAA30, LRP1B, OTUD5, CACNG7, ZIC1, PHACTR1, PTPRT, AKNA, NRXN3, IVD, CDON,
CNTN4, VRK2, DSC3, KATNB1, MMP2, WNK2, AGMO, INTS1, CD3D, MDGA2, OR4C3, HEPACAM, PLSCR3, PDE10A, KIDINS220, RALGAPB, AKT3, ATP10B, SNRNP200, NCKAP1, BCL11B, WASF1, AQP4, AHCTF1, PGAP2

Shown not to apply (1):
- CC2D2A : no association, IAGP PMID:22023432

Identifier: DOID:1059
Synonyms: idiocy; intellectual deficiency; INTELLECTUAL DEVELOPMENTAL DISORDER; Intellectual Development Disorder; intellectual development disorders; Intellectual Disabilities
Parent terms: is a specific developmental disorder; is a Neurobehavioral Manifestations; is a Neurodevelopmental Disorders
Child terms with annotated genes: muscular dystrophy-dystroglycanopathy type B1 (6); Birk-Barel syndrome (2); AGAT deficiency (1); deafness-dystonia-optic neuronopathy syndrome (2); Kahrizi syndrome (1); temtamy preaxial brachydactyly syndrome (1); syndromic intellectual disability (125); non-syndromic intellectual disability (42); spastic ataxia (59); cerebellar ataxia, impaired intellectual development, and dysequilibrium syndrome (4); nonprogressive cerebellar ataxia with mental retardation (6); Baraitser-Winter syndrome (2); Warburg micro syndrome (4); Van Maldergem syndrome (3); MASA syndrome (3); Simpson-Golabi-Behmel syndrome type 1 (5); Ohdo syndrome (4); autosomal dominant intellectual developmental disorder (168); autosomal recessive intellectual developmental disorder (125); hypoparathyroidism-retardation-dysmorphism syndrome (1); microcephaly with or without chorioretinopathy, lymphedema, or mental retardation (1); chromosome 15q13.3 microdeletion syndrome (3); chromosome 15q24 deletion syndrome (1); chromosome 17q11.2 deletion syndrome (2); SATB2-associated syndrome (3); Feingold syndrome (1); EAST syndrome (1); Mowat-Wilson syndrome (1); Pitt-Hopkins syndrome (4); Ritscher-Schinzel syndrome 2 (2); dicarboxylic aminoaciduria (1); cerebral cavernous malformation 2 (1); cerebral cavernous malformation 3 (1); Brunner syndrome (1); cleft lip-palate-ectodermal dysplasia syndrome (1); developmental and epileptic encephalopathy 9 (3); hypotonia-cystinuria syndrome (4); ZTTK syndrome (1); congenital disorder of deglycosylation 2 (1); CASGID syndrome (1); proximal renal tubular acidosis-ocular anomaly syndrome (1); Seckel syndrome 4 (1); autosomal recessive cutis laxa type III (2); brachycephaly, trichomegaly, and developmental delay (1); Yoon-Bellen neurodevelopmental syndrome (1); Parkinson's disease 25 (1); Schinzel-Giedion syndrome (1); chromosome 16p11.2 deletion syndrome, 593-kb (1); intellectual disability and myopathy syndrome (1); Guillouet-Gordon syndrome (1); autosomal recessive spinocerebellar ataxia 12 (1); multiple congenital anomalies-hypotonia-seizures syndrome 3 (1); Marinesco-Sjogren syndrome (2); mandibulofacial dysostosis, Guion-Almeida type (1); congenital muscular dystrophy with cataracts and intellectual disability (1); megalencephalic leukoencephalopathy with subcortical cysts 2B (1); spondyloepimetaphyseal dysplasia, Genevieve-type (1); Kleefstra syndrome (14); alopecia-mental retardation syndrome (3); mosaic variegated aneuploidy syndrome (7)
